Gene set: SK-MEL-2
Species: Homo sapiens
Database: Enrichr library DepMap WG CRISPR Screens Sanger CellLines 2019
Set type: genes whose CRISPR knockout reduces the fitness of a cancer cell line
Resource: https://depmap.org/

Genes (431):
AASDHPPT, ABHD13, ACLY, ACTR1A, ACTR3, ACTR8, ADAT2, ADAT3, ALG13, ALG5, ANGPTL5, ANKMY2, APC, APIP, ARFRP1, ARHGAP11A, ARL1, ARPC2, ARPC3, ASCC3, ATG9A, ATL2, BARD1, BLM, BNIP3,
BOLA3, BORA, BPTF, BRD8, BUD13, C12orf75, C2orf76, CACNG2, CACNG3, CAP1, CCDC12, CCDC174, CCDC6, CCDC86, CCL7, CCNB1, CCNT1, CD200, CD3D, CD9, CDAN1, CDCA5, CDIPT, CDK2, CDS2,
CENPO, CENPP, CENPQ, CENPT, CFAP20, CHCHD3, CHCHD7, CHD4, CHORDC1, CLASRP, CMC1, COIL, COMMD3, COMMD8, COPS3, COX19, CPAP, CPXCR1, CRIPT, CRLS1, CTDNEP1, CTU1, CTU2, CWF19L2, DCTN1,
DDX1, DDX11, DDX42, DEFB103A, DEFB129, DHPS, DIS3, DNAJC11, DNLZ, DNM1L, DNMT1, DOHH, DPAGT1, EAPP, EED, EEF2KMT, EIF1AY, ELP2, ELP5, ELP6, EMC2, EMC3, EMC7, EPC2, ERP44,
ERVV-2, ESCO2, EXOC1, EXOC2, EXOC4, EXOC5, EXOC7, EXOC8, F8A3, FAAP20, FAM133A, FAM133B, FAM91A1, FAR2, FBXO42, FERMT2, FERRY3, FLII, FNTB, FTSJ3, FXN, GABPB1, GAPDH, GAR1, GFER,
GFPT1, GID8, GLE1, GLRX3, GMNN, GNA13, GNB1L, GOLT1B, GOT2, GPHRA, GPHRB, GRAMD2B, GTF2H4, GTF3C3, GTF3C4, GTF3C5, H2AC12, HEPN1, HIBCH, HIRA, HNRNPA2B1, HNRNPM, HSCB, HSP90B1, HUS1,
HYOU1, ICE2, ICMT, IDI1, IFNA2, IFNA4, IL23A, IL2RA, IMMT, ING3, INO80B, INTS10, INTS12, INTS5, IQCB1, ISCA2, ITGAV, JTB, KANSL1, KAT5, KCTD10, KIAA1143, KISS1, KLF16, KPNA4,
KRTAP12-4, KRTAP19-6, KRTAP5-5, KRTAP9-2, LAGE3, LCE1C, LLPH, LMOD1, LPGAT1, LSM10, LUC7L2, MAEA, MAP1LC3B, MAP2K4, MAPK1, MARCHF5, MATR3, MBD3L3, MCL1, MCMDC2, MCTS1, MEAF6, MED29, MESD, MIS18BP1,
MITD1, MIX23, MMGT1, MNAT1, MOCS3, MORN2, MPHOSPH6, MPI, MPPE1, MRE11, MRGBP, MRPL45, MSL1, MSTO1, MVD, NAE1, NASP, NCK1, NCKAP5L, NDC1, NDOR1, NDUFAF2, NELFA, NELFE, NHLRC2,
NHLRC3, NMT1, NOC3L, NOL11, NOP2, NOP53, NOTCH2NLA, NR2C2AP, NRAS, NRDC, NSMCE1, NSMCE2, NSMCE3, NSMCE4A, NUCKS1, NUMA1, NUP35, NUP58, OGDH, OIP5, OLA1, OPRPN, ORC3, ORC5, OSTC,
PAF1, PAICS, PAPOLA, PAXBP1, PDCL, PDCL3, PFDN1, PFDN4, PFDN5, PFN1, PGK1, PGM3, PHGR1, PI4KA, PIGW, PIK3C3, PIK3CA, PLA2G10, PMVK, POLR1D, POU2F1, PPP2CA, PPP2R2A, PPP3CB, PRCC,
PRDX3, PRKACA, PRKRIP1, PRPF39, PSMC5, PSMG2, PTBP1, PTK2, RAB14, RAB1A, RAF1, RALBP1, RANBP1, RANBP2, RCOR1, RFC1, RGS13, RHOA, RIC8A, RNASEK, RNF24, RNF4, RNF8, RPL10, RPL22L1,
RPN1, RPN2, RPRD1A, RPRD1B, RRP36, RSPH9, RTCB, RTRAF, RUMY4, SAFB, SASS6, SCAF1, SCG5, SEC14L1, SEC61B, SEC62, SEC63, SEPTIN3, SETDB2, SFSWAP, SHLD1, SHOC2, SHQ1, SKA3, SKAP2,
SLC25A33, SLC25A40, SLC25A5, SLC39A10, SLC4A7, SLITRK2, SMG7, SNAP23, SNIP1, SNTA1, SNX6, SOD2, SOX10, SPANXN2, SPANXN4, SPNS1, SRF, SRP72, SRPRB, SRSF5, SRSF6, STIL, STT3A, STXBP3, SUCLA2,
SUGT1, SUMO2, SUPT4H1, SVBP, SYNCRIP, TAF2, TAF8, TAMM41, TBCC, TBCE, TCEAL7, TCEAL9, TCERG1, TEAD1, TELO2, TEX19, TIMM22, TIMM29, TLK2, TMEM258, TNPO1, TOMM20, TOMM70, TPI1, TPRKB,
TRMT6, TSEN54, TSLIG3B, TTC19, TUBG2, UBA3, UBA6, UBC, UBE2H, UBE2J2, UBE3D, UBIAD1, UCHL5, UFC1, UFM1, UGT1A5, UPF3B, UQCR11, URM1, UROD, UROS, USP46, USP7, UVRAG, VBP1,
VCL, VDAC2, VEZF1, VEZT, VMA12, VMA21, VMA22, VPS13D, VPS29, VPS35, VPS36, VPS37A, VPS50, VPS72, VRK1, VTI1B, WAC, WASF2, WDR48, WDR7, YEATS4, YPEL5, YY1, ZBTB41, ZBTB7A,
ZC3H13, ZMAT2, ZMAT5, ZNF431, ZNF486, ZNHIT6
